Transcription factor: CREB3L1 (cAMP responsive element binding protein 3 like 1)
Species: Homo sapiens
Database: ChEA3 tissue library, lymphatic
Content: genes co-expressed with the factor in samples of this tissue

Co-expressed genes (300):
TM4SF4, CYP2C9, BDKRB1, CTD-2108O9.4, CYP2C8, RASD1, AKR7A3, ARSL, SLC7A2, MTND4P20, SLC25A18, GRB14, RP11-704M14.2, ZNF703, MUC5B, INHA, GPT2, TMEM184A, HSF4, AKR7L, MAFK, UNC5D, OAT, DOK4, PAK3,
RP11-400G3.5, NAT2, MYRF, ACSS3, MT1P1, NOL3, DIP2C-AS1, RP11-290P14.2, CHST8, FBXL21P, MTND4P19, HPN, IRX3, ARL14, LYPD1, MUC13, ERFE, RP11-618I10.2, RP11-5A19.5, MOGAT1, ITPKA, MLXIPL, DCDC2, FST, DECR2,
CA5A, USH1C, GNPTG, ANKRD24, TAFA5, MOCOS, F10, RAB17, PRKACA, ACTMAP, ADSS1, PIERCE1, SLC17A9, CAMSAP3, BTBD16, SLC26A9, S100P, GARIN1A, TCN1, ABCC2, SDCBP2, CDA, GCKR, DDX43P3, KAAG1,
SLC6A13, FOXQ1, CLDN9, FAM20C, RBP4, NRBP2, GUCA2B, ANO8, GHRHR, GRAMD4, CA9, NGEF, CCNO, FTH1P19, ERLN, AC112229.1, ASPHD1, PIGQ, ZDHHC11, TRIM15, KNDC1, IDUA, SPIRE2, ANGPTL4, CEBPB,
TNFRSF12A, PAEP, UCN, RP11-132A1.6, RP5-966M1.6, IGFALS, RP11-404P21.9, SLC12A7, CYP2C18, ASGR1, REEP6, UGT2A3, CTB-96E2.2, LAD1, GS1-21A4.2, ASGR2, SAA4, SLC67A1, UBALD1, SERPINA4, ELFN1, HSD17B2, A1CF, RP13-347D8.1, CYP2AB1P,
CYP4F12, RIDA, AC007881.4, TJP3, CACNA1H, MMP15, F5, GCH1, POR, HSD17B3, AGT, CPS1, SMOC1, CALML6, DRC8, TAT, DACT2, RP11-618I10.1, OPN3, NPAS2, HGD, EPS8L3, SHROOM1, SALL1, NOXA1,
RP13-644M16.3, ATP1B1, PNKD, DNER, SLC6A3, GDF15, DCXR, NME4, NAGS, BSG, POU5F1, ATP5F1D, AGR2, SMUG1P1, TGFBR3L, CDH17, DRC4, AC007325.4, ASL, TMEM150A, PCK1, UGT1A10, ITIH4, ANGPTL3, QTRT1,
CRCP, SLC16A14, ECI1, HHATL, DPM3, MUC5AC, KIFC3, IER5L, BAIAP2L1, TMEM161A, TFF1, KCNJ16, NKX1-2, SREBF1, GATA4, MATN4, LRRC26, CPB2, ATOH7, MST1L, MCRIP2, OR10J6P, MST1, PCDHGC3, MATCAP1,
CXCL16, SNORC, PAH, SLC33A2, AKR1C2, VXN, GAMT, LCAT, PPARGC1A, F7, PAM16, KRT7, MICALL2, ZNF579, SLCO1B3, ABCC6, GREM2, SHC2, SEZ6L2, HAL, FGL1, SLCO1C1, TCIM, HNF1A, C8G,
SPX, CTH, KYAT1, ONECUT3, PLEKHH1, DNAAF1, SOX21, FOXA3, FGB, PRLH, MSRB1, DHX34, SERHL2, AS3MT, NPY6RP, APOH, PPP1R16A, GPRC5C, BDKRB2, PLIN5, CHPF, PON3, ANKRD53, PEPD, ANXA10,
ABHD8, CEP170B, ABCC3, RHBDD2, ASS1, SCX, CEACAM19, ETNPPL, GTF2IRD1, KLKB1, RAB40C, VPS9D1, MGST1, CDC42EP1, AADAC, CTD-3030D20.1, GPR37, APOC4, RNF128, FNDC4, CFAP144P1, AASS, GK, DGCR6, RDH5,
PON1, KRTCAP2, FKBP2, GLTPD2, SLC25A15, SLC6A8, DEFB1, SDS, RP11-959F10.6, INSL4, OSGIN1, NFIC, FAM174C, NIT1, AC005077.14, PAIP2B, APCS, APOC4-APOC2, CYSTM1, SLC17A1, TMEM208, FAM170A, SLC47A1, RP11-597M17.2, CPLX2
